Organism: Homo sapiens
Source: Alliance of Genome Resources disease annotations
Evidence codes: IAGP association of genotype and phenotype; IEA electronic annotation

Associated genes (3):
- SGCD (sarcoglycan delta): implicated via orthology, IEA based on Scgδ (Dme), Sgcd (Mmu) | implicated, IAGP
- SGCG (sarcoglycan gamma): implicated via orthology, IEA based on Scgδ (Dme)
- SGCZ (sarcoglycan zeta): implicated via orthology, IEA based on Scgδ (Dme)

Disease: dilated cardiomyopathy 1L
A dilated cardiomyopathy that has material basis in mutations in the SGCD gene on chromosome 5q33.2-q33.3.
Identifier: DOID:0110436
Synonyms: CMD1L
Parent terms: is a monogenic disease; is a dilated cardiomyopathy
